# AF-1 domain binding

Organism: Rattus norvegicus
Source: Gene Ontology annotations
Aspect: molecular function
Evidence codes: IEA electronic annotation; ISO sequence orthology

Binding to an AF-1 protein domain, a ligand-independent transactivation domain which is required for the full transcriptional activity of the receptor.

Genes annotated directly (1):
- Heyl (hes-related family bHLH transcription factor with YRPW motif-like): enables, IEA; ISO

Identifier: GO:0050683
Parent terms: is a protein domain specific binding
